Relations of Homo sapiens ZFP57 in curated interaction databases, through Pathway Commons

ZFP57 interacts with CFTR (IntAct) [PMID 35156780]; CIB3 (IntAct/BioGRID) [PMID 32296183]; DNMT1 (BioGRID) [PMID 22055183]; DNMT3A (BioGRID) [PMID 22055183]; DNMT3B (BioGRID) [PMID 22055183]; DVL3 (IntAct/BioGRID) [PMID 32296183]; EMD (IntAct/BioGRID) [PMID 32296183]; KANK2 (IntAct/BioGRID) [PMID 32296183]; MKRN3 (IntAct/BioGRID) [PMID 32296183]; MLH1 (IntAct/BioGRID) [PMID 32296183]; POLR1C (IntAct/BioGRID) [PMID 32296183]; TRIM28 (BioGRID) [PMID 22055183]; YOD1 (IntAct/BioGRID) [PMID 32296183]; YTHDC1 (BioGRID) [PMID 34048709].